Gene list: MP:0002834 decreased heart weight
Species: Mus musculus
Database: Enrichr library MGI Mammalian Phenotype 2017
Set type: genes associated with a phenotype

Genes (76):
- Lmna (lamin A)
- Vegfb (vascular endothelial growth factor B)
- Usp12 (ubiquitin specific peptidase 12)
- Zscan10 (zinc finger and SCAN domain containing 10)
- Mmp9 (matrix metallopeptidase 9)
- Negr1 (neuronal growth regulator 1)
- Rcan1 (regulator of calcineurin 1)
- Usp24 (ubiquitin specific peptidase 24)
- Klf5 (Kruppel-like transcription factor 5)
- Igfbp2 (insulin-like growth factor binding protein 2)
- Fgf16 (fibroblast growth factor 16)
- Ap4e1 (adaptor-related protein complex AP-4, epsilon 1)
- Sparc (secreted acidic cysteine rich glycoprotein)
- Zfp521 (zinc finger protein 521)
- Ppargc1a (peroxisome proliferative activated receptor, gamma, coactivator 1 alpha)
- Emc10 (ER membrane protein complex subunit 10)
- Penk (preproenkephalin)
- Slc38a10 (solute carrier family 38, member 10)
- Kiss1r (KISS1 receptor)
- Sgcg (sarcoglycan, gamma (dystrophin-associated glycoprotein))
- Knop1 (lysine rich nucleolar protein 1)
- Nr1h3 (nuclear receptor subfamily 1, group H, member 3)
- Slc22a8 (solute carrier family 22 (organic anion transporter), member 8)
- Nrg1 (neuregulin 1)
- Nos1 (nitric oxide synthase 1, neuronal)
- Spp1 (secreted phosphoprotein 1)
- Tkt (transketolase)
- Il17rd (interleukin 17 receptor D)
- Pja2 (praja ring finger ubiquitin ligase 2)
- Agtr2 (angiotensin II receptor, type 2)
- Cybrd1 (cytochrome b reductase 1)
- Cst9 (cystatin 9)
- Ace (angiotensin I converting enzyme)
- Dnase1l2 (deoxyribonuclease 1-like 2)
- Htr2b (5-hydroxytryptamine (serotonin) receptor 2B)
- Grin2d (glutamate receptor, ionotropic, NMDA2D (epsilon 4))
- Mir145a (microRNA 145a)
- Acsl4 (acyl-CoA synthetase long-chain family member 4)
- Xirp2 (xin actin-binding repeat containing 2)
- Ghrhr (growth hormone releasing hormone receptor)
- Dyrk1a (dual-specificity tyrosine phosphorylation regulated kinase 1a)
- Il6 (interleukin 6)
- Tsc22d1 (TSC22 domain family, member 1)
- Ube3c (ubiquitin protein ligase E3C)
- Cyp27b1 (cytochrome P450, family 27, subfamily b, polypeptide 1)
- Myo10 (myosin X)
- Bbx (bobby sox HMG box containing)
- Plagl1 (pleiomorphic adenoma gene-like 1)
- Pink1 (PTEN induced putative kinase 1)
- Eif2b5 (eukaryotic translation initiation factor 2B, subunit 5 epsilon)
- Ghr (growth hormone receptor)
- Agt (angiotensinogen)
- Letm1 (leucine zipper-EF-hand containing transmembrane protein 1)
- Slc6a6 (solute carrier family 6 (neurotransmitter transporter, taurine), member 6)
- Ttn (titin)
- Mbtd1 (mbt domain containing 1)
- Tlr2 (toll-like receptor 2)
- Ddr2 (discoidin domain receptor family, member 2)
- Slc9a1 (solute carrier family 9 (sodium/hydrogen exchanger), member 1)
- Cisd2 (CDGSH iron sulfur domain 2)
- Postn (periostin, osteoblast specific factor)
- Greb1 (gene regulated by estrogen in breast cancer protein)
- Ppp2r3a (protein phosphatase 2, regulatory subunit B'', alpha)
- Esr1 (estrogen receptor 1 (alpha))
- Mapk6 (mitogen-activated protein kinase 6)
- Chst14 (carbohydrate sulfotransferase 14)
- Agtr1a (angiotensin II receptor, type 1a)
- Bmal1 (basic helix-loop-helix ARNT like 1)
- Peli1 (pellino 1)
- Dedd (death effector domain-containing)
- Rhobtb3 (Rho-related BTB domain containing 3)
- Fus (fused in sarcoma)
- Gnas (GNAS complex locus)
- Itch (itchy, E3 ubiquitin protein ligase)
- Gipc1 (GIPC PDZ domain containing family, member 1)
- Por (cytochrome p450 oxidoreductase)
